# azoospermia, obstructive, with nephrolithiasis

Organism: Homo sapiens
Source: GenCC gene-disease validity submissions

Genes (1):
- CLDN2 (claudin 2): limited (unknown, Labcorp Genetics (formerly Invitae)) PMID:31320686 PMID:32149733

Identifier: MONDO:0025356
